GO term: protein oxidation
Species: Sus scrofa
Database: Gene Ontology annotations
Description: The modification of a protein amino acid by oxidation.
Identifier: GO:0018158
Synonyms: protein amino acid oxidation
Parent terms: is a protein modification process
Child terms with annotated genes: peptidyl-lysine oxidation (1)
Aspect: biological process
Evidence codes: ISS sequence or structural similarity

Genes annotated directly (1):
- APOA1 (apolipoprotein A1): involved in, ISS

Further genes annotated to more specific terms (1):
LOX
